Relations of Homo sapiens IL12RB2 in curated interaction databases, through Pathway Commons

IL12RB2 interacts with DDX39A (BioGRID) [PMID 32393512]; HLA-A (IntAct) [PMID 28514442]; IL12A (DIP) [PMID 8943050]; IL12B (HPRD) [PMID 11940489]; IL12RB1 (HPRD) [PMID 8943050]; JAK2 (BIND/BioGRID/HPRD) [PMID 9038232, 10198225]; PRKN (BioGRID) [PMID 35256949]; RAB34 (IntAct/BioGRID) [PMID 30021884]; SMARCA2 (BioGRID) [PMID 31753913]; SOCS3 (IntAct/BioGRID) [PMID 14559241]; STAT4 (IntAct/BioGRID/HPRD) [PMID 9890938, 10415122].
IL12RB2 is in a complex with IL12A (CORUM) [PMID 9498755, 12948519, 15561601]; IL12B (CORUM) [PMID 7527811, 9498755, 12948519, 15561601]; IL12RB1 (CORUM) [PMID 7527811, 8943050, 12948519, 15561601]; JAK2 (CORUM) [PMID 9038232, 12039028, 12948519, 15541651].